neuroblast fate determination
Mus musculus, Gene Ontology annotations

The cell fate determination process in which a cell becomes capable of differentiating autonomously into a neuroblast cell regardless of its environment; upon determination, the cell fate cannot be reversed. An example of this process is found in Mus musculus.

Identifier: GO:0007400
Synonyms: neuroblast cell fate determination; neuroblast identity determination
Parent terms: is a cell fate determination; part of neuroblast fate commitment
Aspect: biological process
Evidence codes: IMP mutant phenotype

Genes annotated directly (1):
- Ascl1 (achaete-scute family bHLH transcription factor 1): acts upstream of or within, IMP PMID:11032813; IMP (occurs in telencephalon ventricular layer; results in determination of neuroblast (sensu Vertebrata)) PMID:12397111
